TP63 (tumor protein p63)
Homo sapiens, ChEA3 tissue library, heart

Content: genes co-expressed with the factor in samples of this tissue

Co-expressed genes (300):
MYBPC1, ATP2A1, NEB, MYL1, MYH2, AGBL1, MYH1, AMPD1, TNNI2, IGFN1, PPDPFL, MYF6, CACNA1S, MYBPC2, MYL11, TMOD4, TNNC2, SMTNL1, CACNG1, PPP1R27, ITIH6, PRKAG3, MYLK2, LRRC30, RYR1,
CLCN1, ART1, UCP3, SH2D1B, LBX1, DUSP29, PFKFB1, STAC3, ARPP21, NOS1, ATP2B2, SLC36A2, CIMIP2B, PADI2, SCN4A, ARX, CA3, RP11-259P15.4, KLHL40, TNNT3, SIX1, RP11-390M11.1, MYOZ1, LRRC3B, SLC8A3,
PRKCQ, CALML6, MYH3, TMEM52, RP5-966M1.6, BOLL, SALL4P7, UNC13C, SLAMF6P1, USP6, CHRNA10, MYH8, FHL3, NEURL1, RP11-46I8.4, MYOZ3, ANKRD23, KCNA7, TBX15, TMEM233, PLCD4, KRT18P62, HNRNPA1P66, CHRND, FGF6,
RP11-345K20.2, ASB5, KIAA0408, YIPF7, ADARB2, BIN1, ANKRD39, FBP2, TNNT1, JPH1, PA2G4P3, ADCY2, ALX4, MSTN, PHKA1P1, PYGM, DDIT4L, CASTOR3P, HSPA8P6, CASQ1, RP11-730A19.5, ITGB6, ATP1B4, SNRPGP4, MYOT,
VGLL2, RBM22P1, SLN, AF121897.4, MFSD1P1, DENND2C, AGMAT, TRIM72, RP11-18B3.3, BEST3, MYH15, CACNB1, FAM181A, HNRNPA1P70, RHOBTB1, CXCR6, CDHR4, STAG3, RPL18AP3, SERBP1P6, ACTN3, GBX1, KRT42P, AQP4, RP5-1087E8.2,
KCNT1, KERA, AC096664.2, PHKA1, TSPYL6, ELOCP33, CDH20, ABLIM2, MYF5, RP11-1042B17.2, AC017028.1, CLTCL1, CNKSR1, PAX7, RPL13AP5, CASTOR2, HDAC4, RYR3, ATP1A4, LSMEM1, KLHL41, SDAD1P4, ZIC4, DIRAS2, RP11-259G18.2,
AC069542.1, KRTAP9-6, TMEM38A, CAPN3, SYCP1, CCNL2P1, CHRNB1, PAX3, MYOD1, PDE4C, RP11-497H16.5, AC096949.1, KLHL33, SPATA31G1, CHAD, MYOG, MYLK4, CMBL, APOL5, CTD-2540L5.9, CCR9, RPS2P46, SIX4, ASB16, MSS51,
CTRC, DYRK1B, RPS6P20, RPL21P122, RP11-64B16.2, IL12RB2, HYAL4, EGF, AC013439.4, PCNT, MAMSTR, SLC38A4, AL354828.2, ITGAD, MYOC, TMCO2, SYPL2, RP11-328L11.1, PSMD10P2, RP11-346I3.2, OR10AD1, PFKFB3, CFAP100, RBM22P2, RP11-2I17.1,
RPL18AP2, FEM1A, FLT1P1, RP11-5N19.3, CTD-2265D6.2, DEPTOR, GHR, KIAA1217, AC016712.1, MSANTD1, SHROOM2P1, KRT17P4, RP13-198D9.4, RASA4B, ASB12, RP11-368J22.2, MAP2K6, ASB4, AC073072.1, MAPT, TMEM14EP, LINGO4, ANGPTL7, OSBPL6, AC111200.2,
C10orf71, DUSP13B, IL23R, CNNM3, KCNS3, AC074019.2, CSTL1, IGHVII-28-2, AL353898.1, TRIM7, CTD-2146O16.1, GTF2IP11, KLHL34, RP11-528A10.2, AC004019.10, ZBTB16, AMPD3, RAPSN, USF3, IGHVII-44-3, NT5C1A, RASA4, RNF157, COL4A3, MEGF10,
IGHVII-20-3, HJV, CD22, AL132640.1, KNOP1P4, RP11-1348G14.1, MEF2C, GPD1, CTB-134H23.3, RP11-392A14.9, UBAP1L, PKNOX2, DDX3P1, FAM184B, AL645728.1, AC008914.1, TERB1, IZUMO2, AC004953.1, GDA, RORC, CDH18, AC005086.1, CTD-2651B20.5, CTC-543D15.1,
CFAP107, MLXIP, KCNJ11, RP5-961K14.2, FLYWCH1P1, AC092933.4, UNGP1, AC107081.1, GPR82, RP11-1023L17.2, RP3-340B19.5, IAPP, C14orf39, AL049794.1, HSPA2, RORA, MGC2752, BNIP3P37, RP11-486O13.5, IQCN, SSH2, AC017081.1, AC017081.3, MAPK12, AC136352.3
